GO term: double-strand break repair via homologous recombination
Species: Xenopus tropicalis
Database: Gene Ontology annotations
Description: The error-free repair of a double-strand break in DNA in which the broken DNA molecule is repaired using homologous sequences. A strand in the broken DNA searches for a homologous region in an intact chromosome to serve as the template for DNA synthesis. The restoration of two intact DNA molecules results in the exchange, reciprocal or nonreciprocal, of genetic material between the intact DNA molecule and the broken DNA molecule.
Identifier: GO:0000724
Synonyms: HDR; homologous recombinational repair; homology-directed repair; HRR; Rad51-dependent recombinational repair; Rhp51-dependent recombinational repair
Parent terms: is a recombinational repair; is a double-strand break repair
Child terms with annotated genes: double-strand break repair via break-induced replication (12); double-strand break repair via synthesis-dependent strand annealing (8); replication-born double-strand break repair via sister chromatid exchange (5)
Aspect: biological process
Evidence codes: IBA biological aspect of ancestor; IEA electronic annotation; ISS sequence or structural similarity

Genes annotated directly (4):
- mcm8 (minichromosome maintenance 8 homologous recombination repair factor): acts upstream of or within, ISS; IEA | involved in, IBA
- rpa2 (replication protein A2): acts upstream of or within, ISS
- nabp2 (nucleic acid binding protein 2): acts upstream of or within, ISS | involved in, IBA
- mbtd1 (mbt domain containing 1): acts upstream of or within, ISS

Genes annotated directly: acts upstream of or within, IEA (5):
- ap5s1 (adaptor related protein complex 5 subunit sigma 1)
- atm (ATM serine/threonine kinase)
- mus81 (MUS81 structure-specific endonuclease subunit)
- rad51 (RAD51 recombinase)
- zfyve26 (zinc finger FYVE-type containing 26)

Genes annotated directly: acts upstream of or within, IEA | involved in, IBA (9):
xrcc2 brca2 palb2 sfr1 swi5 nsmce2 mms22l mcm9 rad52

Genes annotated directly: involved in, IBA (36):
ankle1 blm brca1 ercc4 fbh1 hus1 kat5 leprotl1 LOC100495796 LOC101735078 mre11 nbn nsmce1 nucks1 ppp4c rad51ap1 rad51d rad54b recql recql4 recql5 rev3l rmi1 rnf138 rpa3
sem1 slx1a smc5 smc6 smc6.2 spidr swsap1 tonsl wdr48 wrn zswim7

Further genes annotated to more specific terms (22):
cdc45, dmc1, fancb, fancm, gins2, gins4, helq, LOC100497907, LOC101732237, mcm2, mcm4, mcm5, mcm6, mcm6.2, mcm7, mcmdc2, nipbl, rad21, rad51c, rad54l, xrcc3, zmcm3
